# regulation of macromolecule metabolic process (GO:0060255)

Organism: Caenorhabditis elegans
Source: WormEnrichr library GO Biological Process 2018
Set type: genes annotated to a Gene Ontology biological process

Genes (67):
acr-2, atfs-1, atx-2, C49C3.10, cacn-1, cdk-1, cdk-11.1, cdk-11.2, cdk-5, cec-4, crt-1, daf-11, daf-16, daf-2, dbl-1, dyf-5, eel-1, egl-4, elo-2, F09C12.2, F21F3.2, F26F4.8, F52B5.2, fem-1, fog-3,
gld-1, glp-1, gskl-2, hlh-6, hrpa-2, jnk-1, K11H12.9, kgb-1, kgb-2, let-711, lim-6, lin-13, lit-1, mapk-15, mdt-15, mep-1, mex-3, mpk-1, mpk-2, msi-1, pmk-1, pmk-2, pmk-3, prmt-1, R05D3.8,
row-1, rsp-1, rsp-8, sbp-1, sdz-12, sel-11, skp-1, sma-5, spg-7, spk-1, spr-3, sqd-1, tax-6, tdp-1, Y106G6D.4, Y106G6E.1, Y51B9A.9
